GO term: response to alkaloid
Species: Gallus gallus
Database: Gene Ontology annotations
Description: Any process that results in a change in state or activity of a cell or an organism (in terms of movement, secretion, enzyme production, gene expression, etc.) as a result of an alkaloid stimulus. Alkaloids are a large group of nitrogenous substances found in naturally in plants, many of which have extracts that are pharmacologically active.
Identifier: GO:0043279
Parent terms: is a response to nitrogen compound
Child terms with annotated genes: response to isoquinoline alkaloid (3); response to caffeine (4); response to cocaine (5); cellular response to alkaloid (14); response to staurosporine (2); response to camptothecin (2)
Aspect: biological process
Evidence codes: IDA direct assay

Genes annotated directly (1):
- GNRH1 (gonadotropin releasing hormone 1): involved in, IDA (occurs in perikaryon) PMID:3277716

Further genes annotated to more specific terms (16):
PPP1R19B, LOC101748756, DRD3, RYR2, BLM, SLC1A1, CASP6, SLC1A2, RAD51, CACNA1S, PPP1R1B, TAS2R40, SLC1A3, CASP7, TGM2, CASQ2
